# single-stranded 3'-5' DNA helicase activity

Organism: Saccharomyces cerevisiae S288C
Source: Gene Ontology annotations
Aspect: molecular function
Evidence codes: IBA biological aspect of ancestor

Catalysis of the reaction: ATP + H2O = ADP + phosphate, in the presence of single-stranded DNA; drives the unwinding of the DNA helix in the direction 3' to 5'.

Genes annotated directly (1):
- MCM6 (MCM DNA helicase complex subunit MCM6): contributes to, IBA

Identifier: GO:1990518
Parent terms: is a single-stranded DNA helicase activity; is a 3'-5' DNA helicase activity
